Organism: Homo sapiens
Source: DGIdb

Targets (6):
- HTR7 (5-hydroxytryptamine receptor 7): TdgClinicalTrial
- HTR1A (5-hydroxytryptamine receptor 1A): agonist; ChEMBL, TTD, TdgClinicalTrial
- DRD2 (dopamine receptor D2): agonist; ChEMBL, GuideToPharmacology, TTD, TdgClinicalTrial
- CYP3A4 (cytochrome P450 family 3 subfamily A member 4): PharmGKB
- CYP2D6 (cytochrome P450 family 2 subfamily D member 6 (gene/pseudogene)): FDA, PharmGKB
- HTR2A (5-hydroxytryptamine receptor 2A): inhibitor; ChEMBL, TdgClinicalTrial

Compound: BREXPIPRAZOLE
